# R6BR

Organism: Caenorhabditis elegans
Source: WormBase anatomy annotations

Post-embryonic cell of pedigree V6R.pppppapa, male sensory rays, neuron, not darkly staining nor open to outside.

Genes expressed here (37):
- eff-1 (Protein kinase domain-containing protein): uncertain, WBPaper00005122
- sop-3 (Mediator complex subunit 1;Mediator of RNA polymerase II transcription subunit 1.1): WBPaper00004616
- atp-2 (ATP synthase subunit beta, mitochondrial): WBPaper00024944
- rcan-1 (Calcipressin-like protein): uncertain, WBPaper00005829
- cwp-5 (Coexpressed With Polycystins): WBPaper00036024
- unc-18 (Acetylcholine regulator unc-18): uncertain, WBPaper00028400
- arl-13 (ADP-ribosylation factor-like protein 13B): WBPaper00024444
- mab-21 (Protein male abnormal 21): WBPaper00004801
- flp-6 (QQDSEVEREMM): WBPaper00006506 | uncertain, WBPaper00024197
- smp-1 (Sema domain-containing protein;Semaphorin-1A): uncertain, WBPaper00005258
- egl-2 (Potassium voltage-gated channel protein eag): uncertain, WBPaper00003771
- flp-18 (SVPGVLRF-amide 3): uncertain, WBPaper00024197
- gly-2 (Alpha-1,6-mannosylglycoprotein 6-beta-N-acetylglucosaminyltransferase): WBPaper00005377
- che-13 (Intraflagellar transport protein che-13): WBPaper00005786
- ida-1 (Receptor-type tyrosine-protein phosphatase-like ida-1): WBPaper00004433
- bas-1 (Aromatic-L-amino-acid decarboxylase): uncertain, WBPaper00024422
- stam-1 (Signal transducing adapter molecule 1): WBPaper00030801
- mab-20 (Semaphorin-2A): WBPaper00003939
- pkd-2 (Polycystin-2): WBPaper00003680; WBPaper00004854; WBPaper00024944; 2 more
- arl-6 (ADP-ribosylation factor-like protein 6): WBPaper00024444
- bbs-5 (BBSome complex member bbs-5): WBPaper00013451
- eat-4 (Major facilitator superfamily (MFS) profile domain-containing protein;putative vesicular glutamate transporter eat-4): WBPaper00060815
- eat-20 (Abnormal pharyngeal pumping eat-20): WBPaper00003907
- unc-103 (Cyclic nucleotide-binding domain-containing protein;Potassium voltage-gated channel unc-103): uncertain, WBPaper00027020
- nhr-22 (Nuclear hormone receptor family member nhr-22): uncertain, WBPaper00006194
- ins-2 (putative insulin-like peptide beta-type 2): WBPaper00004623
- nphp-4 (uncharacterized protein): WBPaper00025076
- osm-5 (Intraflagellar transport protein 88 homolog): WBPaper00004603
- mab-3 (Protein male abnormal 3): WBPaper00004324
- nphp-1 (Nephrocystin-1-like protein): WBPaper00025076
- lov-1 (Location of vulva defective 1): WBPaper00003680; WBPaper00024944
- ldb-1 (LIM domain-binding protein 1;LIM interaction domain-containing protein): WBPaper00004360
- che-2 (WD_REPEATS_REGION domain-containing protein): WBPaper00003761
- chn-1 (E3 ubiquitin-protein ligase CHIP): uncertain, WBPaper00006537
- unc-130 (Forkhead box protein unc-130): WBPaper00004380
- hsp-43 (SHSP domain-containing protein): uncertain, WBPaper00004387
- mec-6 (Mechanosensory abnormality protein 6): WBPaper00005591

Genes expressed here: WBPaper00024175 (4):
- osm-12 (BBSome complex member bbs-7)
- bbs-8 (Tetratricopeptide repeat protein 8)
- bbs-1 (BBSome complex member BBS1)
- bbs-2 (BBSome complex member bbs-2)

Genes expressed here: uncertain, WBPaper00013489 (13):
AH6.3, tbb-4, ceh-48, twk-9, srw-140, hlh-10, cwp-4, egl-46, ces-2, cwp-2, cwp-1, aptf-4, cwp-3

Identifier: WBbt:0004012
Synonyms: V6R.pppppapa
Parent terms: is a post-embryonic cell; is a R6B; part of ray 6 right
